GO term: positive regulation of pseudopodium assembly
Species: Sus scrofa
Database: Gene Ontology annotations
Description: Any process that activates or increases the frequency, rate or extent of the assembly of pseudopodia.
Identifier: GO:0031274
Parent terms: is a regulation of pseudopodium assembly; is a positive regulation of plasma membrane bounded cell projection assembly
Regulates: positively regulates pseudopodium assembly
Aspect: biological process
Evidence codes: IBA biological aspect of ancestor; IEA electronic annotation; ISS sequence or structural similarity

Genes annotated directly (4):
- C1H15orf62 (chromosome 1 C15orf62 homolog): involved in, IBA
- CDC42 (cell division cycle 42): involved in, IEA
- CDC42EP3 (CDC42 effector protein 3): involved in, IBA
- F2RL1 (F2R like trypsin receptor 1): involved in, ISS; IEA

Genes annotated directly: involved in, IBA; IEA (4):
CDC42EP5, CDC42EP2, CDC42EP4, CDC42EP1
